GO term: inhibin A complex
Species: Homo sapiens
Database: Gene Ontology annotations
Description: Heterodimeric hormone composed of an inhibin alpha subunit complexed with an inhibin beta-A subunit.
Identifier: GO:0043512
Parent terms: is a inhibin complex
Aspect: cellular component
Evidence codes: IDA direct assay; IEA electronic annotation

Genes annotated directly (2):
- INHA (inhibin subunit alpha): part of, IDA PMID:10746731; IDA PMID:7890768; IEA
- INHBA (inhibin subunit beta A): part of, IDA PMID:10746731; IDA PMID:7890768; IEA
